# MACROD2

Organism: Homo sapiens
Source: miEAA, miRTarBase mature

microRNAs (22):
- hsa-miR-502-5p
- hsa-miR-486-3p
- hsa-miR-4252
- hsa-miR-7973
- hsa-miR-660-3p
- hsa-miR-1470
- hsa-miR-486-5p
- hsa-miR-1238-3p
- hsa-miR-6841-3p
- hsa-miR-4786-3p
- hsa-miR-618
- hsa-miR-4292
- hsa-miR-6808-3p
- hsa-miR-1915-5p
- hsa-miR-6852-5p
- hsa-miR-4469
- hsa-miR-6791-5p
- hsa-miR-153-5p
- hsa-miR-670-3p
- hsa-miR-504-5p
- hsa-miR-4725-5p
- hsa-miR-4667-3p
